Gene list: ligand-dependent nuclear receptor binding
Species: Homo sapiens
Database: Harmonizome dataset GO Molecular Function Annotations 2015
Description: Interacting selectively and non-covalently, in a ligand dependent manner, with a nuclear receptor protein. (Gene Ontology, GO_0016922)
Link: http://amigo.geneontology.org/amigo/term/GO:0016922
Set type: molecular function

Genes (17):
TRIM24 BAZ2A NR1H4 C1D PPARGC1A TADA3 MED1 SMARCE1 NCOA1 PROX1 NCOA2 JUND ARID1A TRIP4 NCOA3 ISL1 SLC30A9
